thymine/thymine mispair binding
Schizosaccharomyces pombe, Gene Ontology annotations

Binding to a double-stranded DNA region containing a T/T mispair.

Identifier: GO:0035487
Synonyms: T/T mispair binding
Parent terms: is a mismatched DNA binding
Aspect: molecular function
Evidence codes: IDA direct assay

Genes annotated directly (1):
- cmb1 (cytosine-mismatch-binding protein 1): enables, IDA PMID:11399082
